H. sapiens
Homo sapiens, miEAA, MirGeneDB node locus precursor

microRNAs (95):
hsa-mir-512-1, hsa-mir-3611, hsa-mir-4662b, hsa-mir-3622a, hsa-mir-5683, hsa-mir-3663, hsa-mir-1278, hsa-mir-3180-3, hsa-mir-3619, hsa-mir-3127, hsa-mir-509-1, hsa-mir-2276, hsa-mir-1269a, hsa-mir-1910, hsa-mir-3942, hsa-mir-520h, hsa-mir-3138, hsa-mir-1266, hsa-mir-5586, hsa-mir-3136, hsa-mir-514a-3, hsa-mir-516a-2, hsa-mir-520c, hsa-mir-519a-2, hsa-mir-550a-3,
hsa-mir-1295b, hsa-mir-2467, hsa-mir-550a-2, hsa-mir-2115, hsa-mir-7151, hsa-mir-1287, hsa-mir-513a-1, hsa-mir-561, hsa-mir-515-2, hsa-mir-520b, hsa-mir-1294, hsa-mir-1270, hsa-mir-519a-1, hsa-mir-3690-1, hsa-mir-7854, hsa-mir-3180-1, hsa-mir-5687, hsa-mir-1252, hsa-mir-527, hsa-mir-516a-1, hsa-mir-518a-2, hsa-mir-1283-2, hsa-mir-521-1, hsa-mir-1276, hsa-mir-3924,
hsa-mir-3194, hsa-mir-1913, hsa-mir-766, hsa-mir-3126, hsa-mir-516b-2, hsa-mir-1908, hsa-mir-3944, hsa-mir-552, hsa-mir-526a-2, hsa-mir-5581, hsa-mir-520e, hsa-mir-3180-2, hsa-mir-3144, hsa-mir-3174, hsa-mir-3909, hsa-mir-521-2, hsa-mir-515-1, hsa-mir-580, hsa-mir-517c, hsa-mir-519b, hsa-mir-4637, hsa-mir-556, hsa-mir-514a-2, hsa-mir-4731, hsa-mir-2116,
hsa-mir-4664, hsa-mir-1914, hsa-mir-517a, hsa-mir-520g, hsa-mir-509-2, hsa-mir-519e, hsa-mir-3187, hsa-mir-518a-1, hsa-mir-4424, hsa-mir-629, hsa-mir-509-3, hsa-mir-585, hsa-mir-4661, hsa-mir-1286, hsa-mir-513a-2, hsa-mir-512-2, hsa-mir-616, hsa-mir-5579, hsa-mir-519d, hsa-mir-517b
